Organism: Homo sapiens
Source: Harmonizome dataset JASPAR Predicted Transcription Factor Targets
Set type: transcription factor
Association: target gene-transcription factor associations predicted using known transcription factor binding site motifs
Measurement: association by computational motif search

Genes (379):
ABCB10, ABCD1, ABLIM1, ACIN1, ACOX3, ACSL4, ACSL6, ACSS2, ACTG2, ADAM2, ADAMTS6, ADD3, ADIPOQ, AIMP1, AKAP1, ALDH1L1, ALDH2, ALDH7A1, ALS2, AMZ2, ANP32A, ANPEP, APBA2, API5, APOC1,
ARAP1, ARHGAP30, ARHGEF26, ARL2, ARL6IP5, ARMH3, ASGR1, ASTE1, ASXL1, ATP6V0A2, AVL9, AVP, B3GNT2, BDKRB1, BDNF, BGLAP, BLTP1, BNIP5, BOD1L1, BTNL3, BUB1B, C16orf95, C18orf54, C1orf116, C1S,
C2orf68, C9orf50, CACNA2D4, CARTPT, CASC3, CATSPERG, CCDC122, CCDC170, CCDC39, CCL19, CCL28, CCP110, CDK15, CENPK, CENPM, CEP15, CERCAM, CFAP300, CFAP73, CHCT1, CHRD, CHRM1, CHRNA7, CHST7, CIAPIN1,
CLEC4D, CLRN1, CNGA2, COG2, COLEC11, CPM, CREB3L3, CTXN1, CUL5, CXCR3, CYP7A1, CYTH1, DCDC2, DCHS1, DCLK3, DCTD, DEFB4A, DEK, DGKQ, DHRS4, DLEU7, DLGAP4, DMC1, DMTN, DNAAF1,
DNAJC17, DNAJC18, DNAJC8, DNASE1L3, DNASE2B, DPEP1, DPH6, DSG1, DTX2, DUSP28, EFS, EIF6, ELAVL3, ENPP5, ENTREP2, EPS15, ERLIN1, EXOC2, F12, FABP9, FAM171A1, FBXW11, FCER1A, FGF13, FGF18,
FGF22, FIS1, FOLR1, FRMPD3, FTHL17, FXR2, FZD3, GAL3ST1, GAP43, GARIN4, GASK1B, GCLM, GCNT4, GGCT, GHRHR, GIGYF2, GINS3, GML, GNG13, GNPDA1, GOLT1A, GPN2, GRIA4, H1-8, H2BC8,
HDAC1, HDX, HECA, HNRNPK, HOXC10, HTATSF1, HYAL2, IFNA13, IL11RA, IL15RA, IL18BP, INTS6L, IQCF4P, ISLR, ITGA8, ITIH4, ITPRID2, KBTBD2, KBTBD8, KCNAB1, KCNQ4, KCTD14, KCTD17, KIF15, KIF18A,
KIF9, KLHL33, KLK3, KRT24, KRTAP24-1, KRTAP4-1, LALBA, LCE1C, LCORL, LDHA, LILRA6, LILRB3, LILRB4, LIMK2, LIPN, LMAN2, LSM12, LYPD3, MAP1B, MAP3K15, MAP3K19, MAP3K20, MBL2, MBP, MDK,
MED28, MEF2A, MICU3, MIR31, MIR384, MIR490, MIR9-2, MITF, MRAP2, MRPS26, MYL2, MYO18B, NCOA7, NDNF, NDUFS8, NEDD4L, NFE2L1, NFIA, NGB, NHLRC1, NKG7, NMT2, NOL3, NPY5R, NT5C1A,
NTRK2, NUDT8, OPA3, OR1I1, OR2B6, OR2F2, OR8G2P, PAICS, PALB2, PCDHGB1, PCYT1B, PDK4, PDLIM4, PFKFB1, PFKFB2, PHACTR3, PIM3, PKP4, PLSCR5, POLB, POLR1C, POMGNT2, POT1, PPDPF, PPM1B,
PPME1, PPP1R16B, PPP2R3C, PPT2, PRAG1, PRKACB, PRMT9, PRODH2, PRR11, PRR16, PRSS35, PSMD5, PSTPIP2, PTGFRN, PTPRS, PTTG1, PYCR3, R3HDM1, RAB11FIP2, RAB33B, RACK1, RDH16, REV1, REXO2, RGS9,
RHOU, RMND1, RND3, RNF130, RPH3AL, RPS2, RRP15, SAMD4B, SBF1, SBK1, SCGB3A2, SCN1A, SCP2, SCTR, SDCCAG8, SELENOH, SELENON, SENP3, SF3B3, SFPQ, SFXN1, SFXN5, SH3TC1, SIAE, SIAH3,
SIK2, SLC18A1, SLC22A2, SLC25A13, SLC4A10, SLC7A2, SLTM, SMAD2, SMCHD1, SMN1, SMPDL3A, SNORA31, SNRPC, SNX7, SPATA9, SPEF2, SPMIP8, SPRR2E, SPRR4, SPTLC1, SRY, SSH1, SSMEM1, STX3, SULT1E1,
SUN1, SYCN, TBCK, TCEA1, TCEA2, TCEAL3, TCF7L2, TCHHL1, TFB2M, TLCD5, TM4SF5, TMC1, TMEM135, TMEM164, TMPRSS2, TNFRSF14, TOX2, TPSAB1, TRAT1, TSR2, TSSK4, TTC9, TUBB6, UBE2Q2, UGT2B7,
UMODL1, UNC5C, UNC79, USP31, UTP20, VAMP7, VAX2, VEGFB, VIM, VPS41, VSIG1, XIRP2, XPOT, YPEL3, ZBTB2, ZC2HC1B, ZFP42, ZNF212, ZNF277, ZNF329, ZNF446, ZNF473, ZNF512B, ZNF516, ZNF518A,
ZNF669, ZNF831, ZSCAN25, ZWILCH

Set: SOX17
SRY (sex determining region Y)-box 17. This gene encodes a member of the SOX (SRY-related HMG-box) family of transcription factors involved in the regulation of embryonic development and in the determination of the cell fate. The encoded protein may act as a transcriptional regulator after forming a protein complex with other proteins. [provided by RefSeq, Jul 2008] (NCBI Entrez Gene Database, 64321)
Link: http://www.ncbi.nlm.nih.gov/gene/64321
